Organism: Homo sapiens
Source: ChEA3 tissue library, heart
Content: genes co-expressed with the factor in samples of this tissue

Co-expressed genes (300):
SPG11, NKTR, NR2C2, TCEANC2, ZNF780B, UBN2, N4BP2L2, TUT4, ZNF562, AGO3, ASH1L, MKLN1, CEP43, STK3, MYO9A, ZNF37BP, C8orf44, C6orf163, MPDZ, ZNF26, ZNF445, HECTD1, TNRC6B, WDFY3, CYB5R5,
TNRC6A, CCDC122, VPS8, MBD5, NPHP3, CLN5, ZDHHC15, STK33, RAPGEF2, SZT2, ZFYVE16, ZBTB25, GK5, ZNF431, PHC3, GIGYF2, KLRD1, DDX6, LATS1, CLK4, BDP1, SCAF11, BRD10, MDM4, PPP1R9A,
ZNF333, ICA1L, ZNF776, KMT2E, CHD6, MTRFR, SLC60A2, MTR, AKAP9, LNPEP, OGT, ATF7IP, MAP3K2, RUFY3, CDKL5, OGA, PDE6A, SPATA6L, DOP1A, IFT172, TRPM7, CCDC30, PCM1, ZNF587, REV3L,
ARFGEF1, SENP7, ATAD2B, ZNF37A, ZNF559, KANSL1, USP8, SETDB2, HELB, MLH3, NCOA2, SETX, HERC1, SPTBN1, LPP, ZNF426, CNKSR3, EMSY, MAGI1, KAT6B, ZNF224, DDHD1, PCDHA4, BLTP1, ICE2,
ZNF585B, LRRC57, SOS1, AL023806.1, ZNF33A, ALS2, DMTF1, ATRX, TFDP2, CAPN7, SYNE2, EFHC1, ZNF91, LCLAT1, ANKRD17, ZNF429, KMT2C, AKAP11, AGO4, SMG1, ZNF793, SCAF8, ZNF507, BIRC6, DMD,
SON, SLK, CEP350, ZNF17, ZC3H11D, OPHN1, C4BPB, TRMT10B, MARCHF6, DGKH, CRYZL1, RAPGEF6, POU5F2, EFCAB6, ZNF527, FNIP1, ZNF546, RSPH3, ZNF234, ANGEL2, DDHD2, TTC21B, NHLRC2, CHD2, STOX2,
MYSM1, KRIT1, ZNF606, INTU, EPPIN, MPV17L, ZNF619, BRAF, ZNF568, KIF1B, SHC4, HTN3, SNX13, TMEM212, RP11-767N6.2, ZNF407, ARFGEF2, ERVW-1, ERC1, RBM33, USP45, ANKRD26, GLIPR1L2, MTO1, PAN3,
CCNT2, COBLL1, PGBD2, ZNF594, FAM135A, UBR5, ASB3, SMC5, SMARCA2, KYNU, MAP3K4, RP11-437B10.1, ZFX, DDX60L, ZMYM6, NHLRC3, RAB11FIP1P1, ZNF81, KLF8, RP11-536C10.3, DENND4C, VPS54, PCNX1, CEP95, FBXO15,
ZNF480, LONP2, RANBP2, UBE4A, ZNF233, ZNF493, SMG1P3, RUFY2, ERCC6L2, MYCBP2, ZDHHC17, SPEF2, RALGAPA2, PHLDB2, DNAAF9, RBM28, DYRK1A, ZNF283, UBR2, ALG9, RBM26, AKR1B15, INO80D, TRMT9B, KLF12,
RPL32P3, ZNF44, DZIP3, MIA3, USP25, ATE1, GPALPP1, MAP4K3, ZNF226, WASH5P, VWA8, RNPC3, ENOSF1, PLD1, MACF1, SMAD2, FOXJ3, ELF2, ABI2, SECISBP2L, RASAL2, NPFFR1, PIK3C3, ATM, DRC3,
MRTFB, ZNF577, NBAS, MSI2, XIAP, USF3, GARNL3, FRY, NEK1, ZNF483, DNHD1, ZNF141, TMC2, ZNF772, ZNF451, ITK, CCDC144BP, PCDHB13, ARHGEF12, TENT2, MLLT10, ZKSCAN3, APC, ADAM32, KMT5B,
UBXN7, SETD2, SH3YL1, AFF1, TTC14, ASXL2, UBR3, HEMK2, APOL4, NAA16, RP11-169L17.3, ZNF621, OTULIN, NIPBL, ANKRD36, ANKAR, C8orf34, PDS5B, PCDH9, PDE8A, TMOD2, TIGD1, RALGAPA1, RICTOR, ITSN2

Transcription factor: ZSCAN30 (zinc finger and SCAN domain containing 30)
